Set: Cellular Response to Ketone (GO:1901655)
Species: Homo sapiens
Database: Enrichr library GO Biological Process 2026
Set type: genes annotated to a Gene Ontology biological process
Resource: http://www.geneontology.org/

Genes (51):
- ACOD1 (aconitate decarboxylase 1)
- ADAM15 (ADAM metallopeptidase domain 15)
- ADCY1 (adenylate cyclase 1)
- ADCY2 (adenylate cyclase 2)
- ADCY3 (adenylate cyclase 3)
- ADCY5 (adenylate cyclase 5)
- ADCY6 (adenylate cyclase 6)
- ADCY8 (adenylate cyclase 8)
- AHR (aryl hydrocarbon receptor)
- AKR1C2 (aldo-keto reductase family 1 member C2)
- AKR1C3 (aldo-keto reductase family 1 member C3)
- AKT1 (AKT serine/threonine kinase 1)
- ANKRD13C (ankyrin repeat domain 13C)
- AQP1 (aquaporin 1 (Colton blood group))
- AR (androgen receptor)
- CCL19 (C-C motif chemokine ligand 19)
- CCL21 (C-C motif chemokine ligand 21)
- CCR7 (C-C motif chemokine receptor 7)
- CFTR (CF transmembrane conductance regulator)
- CREB1 (cAMP responsive element binding protein 1)
- DEFB104A (defensin beta 104A)
- GAS6 (growth arrest specific 6)
- GNAI1 (G protein subunit alpha i1)
- GNAS (GNAS complex locus)
- GNB1 (G protein subunit beta 1)
- GNG2 (G protein subunit gamma 2)
- GOLPH3 (golgi phosphoprotein 3)
- KLF9 (KLF transcription factor 9)
- LARP1 (La ribonucleoprotein 1, translational regulator)
- MAP4K1 (mitogen-activated protein kinase kinase kinase kinase 1)
- NCOA4 (nuclear receptor coactivator 4)
- NR3C1 (nuclear receptor subfamily 3 group C member 1)
- PCK1 (phosphoenolpyruvate carboxykinase 1)
- PCK2 (phosphoenolpyruvate carboxykinase 2, mitochondrial)
- POSTN (periostin)
- PTGDR (prostaglandin D2 receptor)
- PTGDR2 (prostaglandin D2 receptor 2)
- PTGER2 (prostaglandin E receptor 2)
- PTGER4 (prostaglandin E receptor 4)
- PTGFR (prostaglandin F receptor)
- SCNN1A (sodium channel epithelial 1 subunit alpha)
- SCNN1B (sodium channel epithelial 1 subunit beta)
- SCNN1D (sodium channel epithelial 1 subunit delta)
- SCNN1G (sodium channel epithelial 1 subunit gamma)
- SFRP1 (secreted frizzled related protein 1)
- SLC5A5 (solute carrier family 5 member 5)
- SPHK2 (sphingosine kinase 2)
- SPP1 (secreted phosphoprotein 1)
- SRC (SRC proto-oncogene, non-receptor tyrosine kinase)
- TNFSF4 (TNF superfamily member 4)
- TRERF1 (transcriptional regulating factor 1)
